Gene list: PMC9339969-Table 1.XLSX-Sheet1-Up-regulated DEGs
Species: Homo sapiens
Database: Enrichr library Rummagene signatures
Study: PMC9339969
Set type: gene sets mined from supplementary tables of open-access papers
Resource: https://rummagene.com/

Labelled up (410):
KYNU, FAM204A, PLBD1, CALM1, PIK3R1, SMARCA5, VRK2, HNRNPU, PPP4R1, SMC4, RCHY1, MFSD1, CEP19, NSMAF, FYTTD1, MXD1, DNAJB6, NCK1, ACTN1, PAIP2, HNRNPA3, SEC11A, G3BP2, RAB33B, LARP7,
RPS6KA1, PKM, EGLN1, JAK2, BNIP2, RAB5A, MYO9B, PPP2R5C, COPS4, LMNB1, UCHL5, IRF2BPL, MRFAP1L1, PPBP, ANP32CP, PSMD11, SPCS2, WASHC5, PPIL4, PPP4R3A, TDP2, ROCK1, IFNGR1, GAPT, RBM39,
LCP1, FAR1, CDC42SE2, VPS35, SNRPE, DDX3X, DKC1, HIPK3, FNTA, TMX4, CYRIB, UBE2K, NSUN7, ANP32A, SERBP1, PACSIN2, ODC1, SREK1IP1, PHF3, MOB1A, CDC42, EBAG9, NAP1L1, METRNL, SERPINB1,
FMC1-LUC7L2, GMCL1, GNAI3, PCNA, TM9SF3, SESN1, CCDC82, EAPP, ETFRF1, PARP8, HIBCH, TANK, KIF5B, ZMPSTE24, EDF1, ANAPC16, ACP3, TAOK3, MTRF1L, SCAF11, CALM2, AP3S1, MYLIP, MTURN, SBNO1,
SPATA1, DEK, EID1, PPT1, MATR3, MTERF1, OPTN, ODF2L, CEP78, TSNAX, PAPOLA, CYP51A1, ZMAT2, ERLIN1, RAB4A, YEATS4, ENKUR, SERPINB6, RALB, ASNSD1, SYCP3, NR1D2, MTHFS, DBF4, OSTF1,
PHAX, CNEP1R1, EIF3J, IL7, STK4, ABHD17B, PTPRE, BLOC1S6, TASOR, CSDE1, PPP1R9B, ACTR3, HSPA4, TCP1, MAT2B, CCDC186, SELENOF, TNFSF14, RCC2, BLOC1S2, SF3B6, RNF6, CDC5L, NSF, TMCC3,
RAP1A, DPY19L1, MYO6, HSDL2, UBR2, CAPRIN1, HNRNPLL, PARVB, DNAJC25, ARGLU1, RAMACL, SOD2, CCZ1B, SUMO3, CUL3, NAP1L4, ARPC1B, PPP2CA, SLC30A9, BCAS2, RHOBTB1, RGS18, PCM1, CCT5, TNFAIP3,
CHTF8, ZNF106, ZC3H15, DSC2, NCBP2, IQGAP2, GSPT1, GMPS, ATM, RAF1, KRR1, OTUD4, HSPA13, EIF4G2, TLR8, RFXAP, XRCC6, DNAJC25-GNG10, RNF125, DIS3, PARK7, LSM14A, KRT23, GPR82, OAT,
GMCL2, ARCN1, CLU, RBMS1, VHL, GCA, ZDHHC20, VCP, RAB9A, NT5C3A, GRAMD1C, PSMC6, PRKAR2B, RGS10, IPO7, TATDN1, TPM4, RBBP4, PGD, SH3GLB1, RPLP1, SEPTIN7, RESF1, MIS18BP1, PTPN12,
HSPA14, ARFGAP3, NAE1, PRKCD, RAB10, NUCB1, RRAGC, INTS13, BZW1, RNF149, USP34, DR1, RLIM, CAB39, RAD50, ERO1A, OSBPL8, LNPEP, MORF4L1, HNRNPA2B1, SYNCRIP, YWHAZ, EIF3A, SNX6, SNX3,
ANKRD44, ITGB1, EPM2AIP1, RAB8B, H2AZ2, CERKL, PSMB5, IFRD1, CBX3, ACTR2, VPS26A, MAP3K7CL, MRFAP1, CHMP4BP1, ARHGAP15, INKA2, KLRC2, SFPQ, USP48, PDAP1, DAAM1, YTHDC1, CDC50A, RAB27A, CYCS,
IDH1, WWP1, UBE2B, TMEM154, CHMP4B, VMP1, MBD2, DSTN, PPP1CC, MAP2K4, EMB, EIF2A, ZNF644, BRK1, GALNT1, TPR, RFC1, SBDS, STAG1, CMTM6, SLTM, IFNAR1, FGL2, OSGIN2, PRDX3,
ANP32B, FMC1, UBL3, HNRNPM, NDUFB5, KMT5B, SLMAP, LRRC58, IMPA1, FKBP3, ACSL1, HCLS1, DIPK2A, ZNF780A, KLRK1, LACTB, TBC1D15, HNRNPH2, HMGB1, ZNF143, RIT1, VASP, DNAJC7, CTNNA1, RAMAC,
STK38L, DERPC, SYF2, CAPZA2, F13A1, TMOD3, SRGN, KLHL15, ZEB2, RUFY1, NBN, TMEM167A, ACAP2, SH3BP5, GABARAPL2, YPEL5, SPCS3, CCDC7, MEF2A, MAPK14, ZNF394, CASP3, HIF1A, TBCA, CRNKL1,
CBFB, NCBP2L, CCZ1, MTFR1, ATP5F1A, DNAJC3, RB1CC1, BRAP, GNPTAB, VDAC3, ERICH1, CBX4, STXBP3, AGTPBP1, UBE2D1, ETS1, MAT2A, PGRMC2, PPP2R5E, COPS2, MTREX, SUZ12, DDX46, COMMD8, SEC63,
PTP4A1, CSNK1A1, GMFB, DNTTIP1, HNRNPA0, TXNDC9, HSD17B11, KLHL2, KLRD1, MOSPD2, P4HB, PRKAR1A, HAPSTR1, CWF19L2, TMED2, CCDC112, RAB1A, PPID, IRS2, UBE2V2, TOP2B, KLRC4-KLRK1, U2AF1, HNRNPAB, SPAST,
GNG10, AP1S2, AHNAK, KLRC4, VNN1, SLU7, TBK1, CCDC90B, DNAJB9, TARS3
